MP:0013292 embryonic lethality prior to organogenesis
Mus musculus, Enrichr library MGI Mammalian Phenotype 2017

Set type: genes associated with a phenotype

Genes (133):
4933427D14Rik, Aars1, Acvr1b, Adar, Adsl, Aggf1, Ahcy, Anapc4, Ascc2, Asf1a, Atp5f1b, Atp5f1e, Atp5mg, Atp6v0a1, Atp6v0d1, Atp6v1b2, Atp6v1c1, Atp6v1d, Atxn10, C1ORF112, Ccnb1, Cdc20, Cdipt, Cenpo, Chd1,
Chd4, Chmp3, Cinp, Coa5, Coq2, Coq6, Cox19, Cox4i1, Crybg1, Ctr9, Dcps, Ddost, Ddx3x, Ddx41, Dhfr, Dhodh, Dhx30, Dicer1, Dmap1, Dnaaf2, Dnajc9, Dohh, Dppa1, Dstn, Eaf1,
Eif2b3, Eif4g2, Elof1, Eomes, Eprs1, Ercc3, Exoc8, Exosc8, Exosc9, Fgfr1, Fnta, Folr1, Gart, Get1, Gnpda1, Gps1, Gtf2b, Hspa5, Ilk, Kars1, Krit1, Lss, Mcrs1, Med11, Atr,
Mogs, Mrm3, Mrps25, Mybl2, Nampt, Ndufaf7, Ndufs7, Nme6, Nsf, Palb2, Pam16, Pard3, Pdcd2, Pigh, Pik3c2a, Plk1, Pmm2, Pnn, Pold3, Polr2h, Prep, Prpf18, Ptpmt1, Pyroxd1, Rgp1,
Rhbdl1, Rint1, Rnf20, Rpa1, Rptor, Rrm2, Sdha, Sdhc, Ska2, Rfc1, Slc25a3, Snrnp200, Sox9, Sptssa, Srp9, Stx18, Stx3, Sugt1, Supt4a, Taf6, Tardbp, Tead1, Thbd, Timm22, TP53BP2,
Vps25, Wars2, Wdr12, Wee1, Yars1, Yju2, Zfp207, Zmiz2
